Organism: Homo sapiens
Source: Enrichr library lncHUB lncRNA Co-Expression
Set type: genes whose expression correlates most with the named gene across public RNA-seq samples
Resource: https://amp.pharm.mssm.edu/lnchub/

Genes (100):
ABCB5, ABL2, ALX1, ANKS1A, ANXA5, AP1S2, ARHGEF11, ASB9, BFSP1, BTN2A2, C10orf90, CA14, CABLES1, CAPN3, CDK2, CHCHD6, CLCN7, CRTAP, CYTH3, DCT, DSTYK, EDNRB, ENTHD1, ETV5, EXTL1,
FAM167B, FARP2, FBXO7, FMN1, FOXD3, GPR143, HMCN1, HPS4, HPS5, IGSF11, IGSF3, IL12RB2, IRF4, LYST, LZTS1, MCOLN3, MFSD12, MIA, MIA-RAB4B, MITF, MLANA, MMP17, MOK, MYEF2, MYO10,
MYO5A, NSG1, OR7A5, OR7C1, P2RX7, PACSIN2, PARVB, PAX3, PHACTR1, PIGY, PIR, PLOD3, PMEL, POLR3G, PPT2, PPT2-EGFL8, PRAME, PTPRJ, PYURF, RGS20, ROPN1, ROPN1B, S100B, SCFD2, SDCBP,
SGCD, SH3TC2, SHC4, SLC24A5, SLC35B2, SLC45A2, SLC6A15, SNCA, SOX10, ST3GAL4, ST3GAL6, STK32A, STX7, TBC1D7, TEKTIP1, TFAP2A, TMEM229B, TRIB2, TRIM51, TYR, UBL3, VAT1, WDFY1, ZC3H13, ZNF106

Gene set: LINC01739
